PDCD4
Homo sapiens, miEAA, miRTarBase mature

microRNAs (76):
- hsa-miR-150-5p
- hsa-miR-208a-3p
- hsa-miR-183-5p
- hsa-miR-129-2-3p
- hsa-miR-202-3p
- hsa-miR-5089-5p
- hsa-miR-200a-3p
- hsa-miR-6778-3p
- hsa-miR-16-5p
- hsa-miR-329-5p
- hsa-miR-513b-3p
- hsa-miR-15a-5p
- hsa-miR-4279
- hsa-miR-6814-5p
- hsa-miR-340-5p
- hsa-miR-195-5p
- hsa-miR-3662
- hsa-miR-6727-3p
- hsa-miR-4748
- hsa-miR-4722-3p
- hsa-miR-218-5p
- hsa-miR-5197-3p
- hsa-miR-6747-3p
- hsa-miR-10b-5p
- hsa-miR-548aj-3p
- hsa-miR-6756-3p
- hsa-miR-548m
- hsa-miR-93-3p
- hsa-miR-6826-3p
- hsa-miR-548c-3p
- hsa-miR-15b-5p
- hsa-miR-655-5p
- hsa-miR-4436b-5p
- hsa-miR-548ae-3p
- hsa-miR-129-1-3p
- hsa-miR-216a-5p
- hsa-miR-5579-3p
- hsa-miR-182-5p
- hsa-miR-320a-3p
- hsa-miR-4720-3p
- hsa-miR-520d-5p
- hsa-miR-330-3p
- hsa-miR-562
- hsa-miR-6506-5p
- hsa-miR-3127-3p
- hsa-miR-5003-3p
- hsa-miR-196a-5p
- hsa-miR-548am-3p
- hsa-miR-155-5p
- hsa-miR-4464
- hsa-miR-5571-5p
- hsa-miR-3163
- hsa-miR-548ah-3p
- hsa-miR-590-5p
- hsa-miR-524-5p
- hsa-miR-5582-3p
- hsa-miR-93-5p
- hsa-miR-938
- hsa-miR-744-3p
- hsa-miR-548x-3p
- hsa-miR-4763-5p
- hsa-miR-21-5p
- hsa-miR-181b-5p
- hsa-miR-1-3p
- hsa-miR-619-5p
- hsa-miR-197-3p
- hsa-miR-4804-3p
- hsa-miR-335-5p
- hsa-miR-6509-3p
- hsa-miR-548j-3p
- hsa-miR-3658
- hsa-miR-21-3p
- hsa-miR-548aq-3p
- hsa-miR-5697
- hsa-miR-1976
- hsa-miR-499a-5p
